Inflammation-related GPCR EX33 (GPR84)
Therapeutic Target Database, clinical trial target

Gene: GPR84
Synonyms: Inflammation-related G-protein coupled receptor EX33; G-protein coupled receptor 84; EX33
Function: Receptor for medium-chain free fatty acid (FFA) with carbon chain lengths of C9 to C14. Capric acid (C10:0), undecanoic acid (C11:0) and lauric acid (C12:0) are the most potent agonists. Not activated by short-chain and long-chain saturated and unsaturated FFAs. Activation by medium-chain free fatty acid is coupled to a pertussis toxin sensitive G(i/o) protein pathway. May have important roles in processes from fatty acid metabolism to regulation of the immune system.

Drugs by highest clinical status
Phase 2: PBI-4050
Phase 1: SHR0534
Investigative: 3-hydroxy capric acid (agonist); 2-hydroxy capric acid (agonist); 6-n-octylaminouracil (agonist); 3-hydroxylauric acid (agonist); 2-hydroxylauric acid (agonist); undecanoic acid (agonist)
